Gene list: mir581
Organism: Homo sapiens
Source: Harmonizome dataset GeneRIF Biological Term Annotations
Set type: biological term
Association: gene-biological term associations from literature-supported statements describing functions of genes
Measurement: association by literature curation
microRNA 581. microRNAs (miRNAs) are short (20-24 nt) non-coding RNAs that are involved in post-transcriptional regulation of gene expression in multicellular organisms by affecting both the stability and translation of mRNAs. miRNAs are transcribed by RNA polymerase II as part of capped and polyadenylated primary transcripts (pri-miRNAs) that can be either protein-coding or non-coding. The primary transcript is cleaved by the Drosha ribonuclease III enzyme to produce an approximately 70-nt stem-loop precursor miRNA (pre-miRNA), which is further cleaved by the cytoplasmic Dicer ribonuclease to generate the mature miRNA and antisense miRNA star (miRNA*) products. The mature miRNA is incorporated into a RNA-induced silencing complex (RISC), which recognizes target mRNAs through imperfect base pairing with the miRNA and most commonly results in translational inhibition or destabilization of the target mRNA. The RefSeq represents the predicted microRNA stem-loop. [provided by RefSeq, Sep 2009] (NCBI Entrez Gene Database, 693166)

Genes (3):
DICER1 EDEM1 MIR581
